Organism: Homo sapiens
Source: ChEA3 tissue library, liver
Content: genes co-expressed with the factor in samples of this tissue

Co-expressed genes (300):
AC009133.22, OR10AE3P, RP11-196G11.1, RP4-613B23.5, RP11-431K24.2, RP11-20I23.3, HCG4P5, MAPK9, GARIN5A, APOC2, RP11-460N20.3, CCDC159, BOLA2P1, RP11-79P5.10, RP1-169K13.3, SNRPEP6, RP11-1021N1.1, BRME1, AC104532.2, RP11-475E11.9, AL358852.1, LGALS7B, GPX1, PMS2P7, UBE2L5,
H2AC3P, RP11-371E8.4, ROPN1, RP11-474G23.1, AC006538.4, RP11-80H5.5, GPS2P2, APBA3, AC006486.9, RP11-977G19.10, EGLN1P1, CTD-3222D19.2, CTD-2544L4.1, AF131216.1, RP11-561C5.4, MIF, ZC3H11B, TMUB1, ZNF787, CTB-50L17.14, AL121578.7, SYCE1L, SAXO1, CCDC124, C2CD4D,
RELL2, CGREF1, RP11-77K12.1, FAM25C, AVP, POLR2L, BORCS8-MEF2B, MRPL41, NDUFAF8, CTC-487M23.8, CTD-2583A14.10, JOSD2, EIF4EBP1, AC037459.4, GPS1, RP11-73M18.11, HSPB1, NDUFB7, NDUFC2-KCTD14, EIF3G, ZFPL1, CHCHD10, DUS1L, CALR3, CROCCP4,
RPL35, TUSC2, STBD1, DDRGK1, RP5-874C20.8, INO80B, NUPR1, HS1BP3, REXO4, TBC1D31, RPS28, MTRNR2L3, HDAC5, MRPL4, SHARPIN, MRPL12, ADAM30, UBA52, PEX14, CCDC61, NDUFA11, NFKBIL1, AC114783.1, B3GAT3, PGLS,
SNCG, RPS19BP1, TSNARE1, FAU, NOC4L, RP11-259G18.1, AMDHD2, ADGRF3, LRRC45, CITED4, MON1A, ZNF696, ZNF219, RBCK1, STX10, RNPEPL1, HRCT1, FRS3, RTEL1, ZNF282, PPP1R16A, ZNF628, HCRT, RPLP1, CAPN10,
AP000354.2, PDAP1, ESS2, UBALD2, MRPL53, RP11-59D5__B.3, BOLA2B, TATDN1, ZNF593, NSMF, CLCN7, POLRMT, ZNF428, DCAF15, XAB2, FAM174C, CEP131, MXD4, MCRIP2, C19orf67, AC011295.1, ATP5IF1, AC002310.13, GPX4, ZNF865,
C11orf68, IPMKP1, ANKRD39, KRTAP10-12, FAM222A, MESP1, NPM2, RPS21, SSBP4, DDX54, PPP1R12BP2, MAP3K11, FIZ1, AC019178.2, HDAC10, RING1, ABCD1, TRIM47, TIGD5, PPP1R35, KB-1433G4.1, CORO1B, ZNF777, CCDC71, RP11-1082L8.1,
DNAJB2, CCDC137, MZT2B, STARD10, ADCK5, EBP, UCKL1, MYPOP, GPR150, RP11-790I12.3, MTCO3P9, OR4D2, MIIP, RP11-552O4.2, IMP4, BATF, SNX15, DDX41, NR1H2, NDUFAF2, NPB, GUCA2B, LEMD2, RP11-293D9.2, LSM7,
PFDN6, UBE2M, E4F1, MED16, GADD45GIP1, SLC66A1, TPGS1, RPLP2, QARS, MTLN, HSF1, RPL12P6, AP5Z1, LYPLA2, MOSPD3, RBM42, PFDN2, LONRF2P2, SIRT6, RPL27A, RPS15, TRMT61A, IRF2BP1, ZNF668, CTD-2006C1.10,
XXBAC-BPG181M17.5, SAMD10, RP1-106C24.1, PEBP1, TIMM13, GLI4, PMF1-BGLAP, BCL2L12, BAD, C19orf47, ACTR5, MRPS34, ZNF517, PCYT2, ZNF205, COX6A1, RNF31, BRAT1, GUK1, UQCRC1, MZT2A, COX8A, GLMP, BCL2L12P1, BCL2L2-PABPN1,
DHX34, NFKBIE, MAP2K7, PPP1R37, TMEM161A, AKR1C1, LRRC3C, RPS26, TMEM259, THAP4, FAAP20, DPM3, MIB2, ACOT8, RPL28, BTBD2, SPMIP6, TIMM44, RHOT2, DDT, PUF60, CUTA, STRA13, GET3, OR6J1,
SKIDA1, SNURF, RABEP2, PPP1R14BP2, COPE, YJU2, TRABD, RPL21P65, ZNF768, TERF1P2, SLC25A33, PLOD3, ABHD8, EPN1, TRAPPC12, VAC14, SUGP1, PRELID1, ABHD17A, PRDM12, SGTA, PMS2P1, NECAB3, LENG1, RP11-286N22.8

Transcription factor: ZNF775 (zinc finger protein 775)
